Organism: Homo sapiens
Source: MSigDB 2026.2.Hs, Human Phenotype Ontology

Members (15):
- AVPR2 (arginine vasopressin receptor 2)
- CACNA1D (calcium voltage-gated channel subunit alpha1 D)
- CYP11B1 (cytochrome P450 family 11 subfamily B member 1)
- CYP11B2 (cytochrome P450 family 11 subfamily B member 2)
- CYP17A1 (cytochrome P450 family 17 subfamily A member 1)
- H6PD (hexose-6-phosphate dehydrogenase/glucose 1-dehydrogenase)
- HSD11B1 (hydroxysteroid 11-beta dehydrogenase 1)
- HSD11B2 (hydroxysteroid 11-beta dehydrogenase 2)
- KCNJ5 (potassium inwardly rectifying channel subfamily J member 5)
- NR3C2 (nuclear receptor subfamily 3 group C member 2)
- POR (cytochrome p450 oxidoreductase)
- SCNN1A (sodium channel epithelial 1 subunit alpha)
- SCNN1B (sodium channel epithelial 1 subunit beta)
- SCNN1G (sodium channel epithelial 1 subunit gamma)
- WNK1 (WNK lysine deficient protein kinase 1)

Set: HP_DECREASED_CIRCULATING_RENIN_CONCENTRATION
Decreased circulating renin concentration. An decreased level of renin in the blood. [https://orcid.org/0000-0002-0736-9199]
Exact source: HP:0003351
